PMC3084000__AF1
Homo sapiens, Harmonizome dataset PFOCR Pathway Figure Associations 2023

Glioma-Associated Oncogene Family Zinc Finger 1 Expression and Metastasis in Patients With Head and Neck Squamous Cell Carcinoma Treated With Radiation Therapy (RTOG 9003). (Pathway Figure Optical Character Recognition, )

Study: PMC3084000
Link: https://pfocr.wikipathways.org/figures/PMC3084000__AF1.html
Set type: pathway

Genes (14):
- DISP2 (dispatched RND transporter family member 2)
- PTCH1 (patched 1)
- CCND2 (cyclin D2)
- SMO (smoothened, frizzled class receptor)
- PTCH2 (patched 2)
- GLI3 (GLI family zinc finger 3)
- FOXM1 (forkhead box M1)
- FBXW11 (F-box and WD repeat domain containing 11)
- HHIP (hedgehog interacting protein)
- DISP1 (dispatched RND transporter family member 1)
- GLI2 (GLI family zinc finger 2)
- STK36 (serine/threonine kinase 36)
- GLI1 (GLI family zinc finger 1)
- SUFU (SUFU negative regulator of hedgehog signaling)
